# TNFRSF1A

Organism: Homo sapiens
Source: Harmonizome dataset Hub Proteins Protein-Protein Interactions
Set type: hub protein
Association: protein-hub protein associations from aggregated protein-protein interaction data
Measurement: association by data aggregation

tumor necrosis factor receptor superfamily, member 1A. The protein encoded by this gene is a member of the TNF-receptor superfamily. This protein is one of the major receptors for the tumor necrosis factor-alpha. This receptor can activate NF-kappaB, mediate apoptosis, and function as a regulator of inflammation. Antiapoptotic protein BCL2-associated athanogene 4 (BAG4/SODD) and adaptor proteins TRADD and TRAF2 have been shown to interact with this receptor, and thus play regulatory roles in the signal transduction mediated by the receptor. Germline mutations of the extracellular domains of this receptor were found to be associated with the autosomal dominant periodic fever syndrome. The impaired receptor clearance is thought to be a mechanism of the disease. [provided by RefSeq, Jul 2008] (NCBI Entrez Gene Database, 7132)

Genes (168):
ACTG1, AFG3L2, AGTRAP, ARFGEF2, ARHGDIA, ATAD3A, ATP1A1, ATP2A2, ATP5F1A, AZI2, BABAM2, BAG2, BAG4, BCL10, BID, BIRC2, BIRC3, C1QBP, CAD, CALM1, CANX, CASP10, CASP2, CASP3, CASP7,
CASP8, CAV1, CCP110, CDIPT, CHUK, CLTC, CLTCL1, CRADD, CSNK1A1, DAB2IP, DAP, DAPK1, DAXX, DDOST, DNAJA1, DNAJA3, DNAJB12, EHMT2, EPPK1, ERAP1, ERLEC1, ERN1, EZR, FADD, FANCD2,
FANCI, FAS, FASLG, FBLN2, FYN, GCN1, GRB2, H2AC4, H2AC8, H2BC3, H3-4, H4C1, HADHA, HAX1, HSP90AA1, HSPA1L, HSPA5, HSPA6, HSPA8, HSPA9, IKBKB, IKBKG, IPO8, JAK1, JAK2,
LRRC59, LTA, LTB, MADD, MAP3K7, MAPK1, MAPK3, MAPK8, MAPKAP1, MOAP1, MON2, MSN, MYH10, MYH9, MYL12A, MYL6, MYO6, MYOC, NAP1L1, NOL3, NSMAF, ODC1, OPTN, PFKL, PIP4K2B,
PPID, PRKCB, PRKCD, PRKCE, PRKDC, PSMD2, PTK2, PTPN11, PTPN6, RACK1, RALBP1, RARS1, RASSF1, RCN2, RHOA, RIPK1, RIPK2, RIPK3, RNF111, RPL23, RPS16, RPS27, RPS27A, RPS3, RUVBL1,
SEC61A1, SEC61B, SEL1L, SH3KBP1, SLC1A5, SLC25A3, SLC25A5, SLC25A6, SLC2A1, SLC39A7, SLC9A1, SON, SQSTM1, SRC, SSR4, STAT1, SUMO1, SYK, TAB2, TIMM50, TNF, TNFRSF10B, TNFRSF1A, TNFRSF25, TNFSF13,
TRADD, TRAF1, TRAF2, TRAF5, TRAP1, TRPC4AP, TUBA3C, TUBA3D, TUBB, TUBB2B, TUBB4A, TUBB6, UBA52, UBB, UBC, UBE2I, VAPA, XPOT

Link: http://www.ncbi.nlm.nih.gov/gene/7132
